Granulocyte:Blood
Homo sapiens, Enrichr library CellMarker Augmented 2021

Set type: marker genes of a cell type
Resource: http://biocc.hrbmu.edu.cn/CellMarker/

Genes (93):
ADGRE2 ADGRE3 APOBEC3A ARL11 BEND2 BPI C16orf54 C3orf62 C5AR1 C5AR2 CA1 CA5A CAMP CCR4 CD226 CD300LD CD3G CEACAM3 CEACAM4 CEACAM8 CFP CLC CLEC12A CLEC1B CLEC4C
CLEC4E CLEC7A CNR2 CR1 CSF3R CTSW CXCR2 DEFA1 DEFA1B DEFA3 DEFA4 EPB42 FCAR FCGR3B FCN1 FCRL2 FFAR2 FPR1 FPR2 GFI1B HBM HRH4 IFIT1B IGSF6 IL12RB1
KCNJ15 KLRD1 LAT2 LILRA2 LILRA5 LILRA6 LRRC25 LST1 LY9 MCEMP1 MDS2 MEFV MMP8 MS4A3 MYO1F NLRP12 PADI4 PARP15 PGLYRP1 PPIAL4G PRAM1 PYHIN1 RASGRP4 RETN RHD
RILPL2 RNASE3 S100A12 SCIMP SCML4 SIGLEC10 SIRPB1 SLA2 SLC11A1 SLC24A4 SLC26A8 SLC4A1 SLFN12L SPN TARM1 TSPAN16 TTC16 ZBP1
